Organism: Xenopus tropicalis
Source: Gene Ontology annotations
Aspect: molecular function
Evidence codes: IBA biological aspect of ancestor; IEA electronic annotation; ISS sequence or structural similarity

Genes annotated directly (1):
- tcf21 (transcription factor 21): enables, ISS

Genes annotated directly: enables, IEA (9):
irf4, cc2d1b, prdm1, ascl3, znf281, klf3, cc2d1a, ascl4, bcl6

Genes annotated directly: enables, IBA (33):
aebp1 foxp1 foxp2 foxp3 foxp4 hesx1 insm1 insm2 kcnip3 LOC100493516 LOC101730425 LOC101731177 LOC101733652 LOC105945500 LOC116407567 LOC116411532 maz patz1 ppara ppard pparg rest tgif1 tgif2 XB5772961
zbtb26 zbtb41 zbtb48 zbtb5 zc3h4 zc3h6 zgpat znf33b

GO term: DNA-binding transcription repressor activity, RNA polymerase II-specific
A DNA-binding transcription factor activity that represses or decreases the transcription of specific gene sets transcribed by RNA polymerase II.
Identifier: GO:0001227
Synonyms: RNA polymerase II transcription regulatory region sequence-specific DNA binding transcription factor activity involved in negative regulation of transcription; transcriptional repressor activity, RNA polymerase II transcription regulatory region sequence-specific DNA binding
Parent terms: is a DNA-binding transcription factor activity, RNA polymerase II-specific; is a DNA-binding transcription repressor activity
